# Autism-epilepsy syndrome due to branched chain ketoacid dehydrogenase kinase deficiency ORPHA:308410

Organism: Homo sapiens
Source: Enrichr library Orphanet Augmented 2021
Set type: genes associated with a disease
Resource: http://www.orphadata.org/

Genes (101):
- ADISSP (adipose secreted signaling protein)
- ADRM1 (ADRM1 26S proteasome ubiquitin receptor)
- ALDOA (aldolase, fructose-bisphosphate A)
- ALKBH7 (alkB homolog 7, RNA demethylase)
- AP2S1 (adaptor related protein complex 2 subunit sigma 1)
- APRT (adenine phosphoribosyltransferase)
- ARHGDIA (Rho GDP dissociation inhibitor alpha)
- AURKAIP1 (aurora kinase A interacting protein 1)
- BCKDK (branched chain keto acid dehydrogenase kinase)
- CCDC124 (coiled-coil domain containing 124)
- CDC37 (cell division cycle 37, HSP90 cochaperone)
- CDIPT (CDP-diacylglycerol--inositol 3-phosphatidyltransferase)
- CDK2AP2 (cyclin dependent kinase 2 associated protein 2)
- CHMP1A (charged multivesicular body protein 1A)
- CHMP6 (charged multivesicular body protein 6)
- CLPP (caseinolytic mitochondrial matrix peptidase proteolytic subunit)
- COASY (Coenzyme A synthase)
- COPE (coat protein complex I subunit epsilon)
- CPTP (ceramide-1-phosphate transfer protein)
- CUEDC2 (CUE domain containing 2)
- CYC1 (cytochrome c1)
- DGCR6L (DiGeorge syndrome critical region gene 6 like)
- EIF4EBP1 (eukaryotic translation initiation factor 4E binding protein 1)
- EXOSC4 (exosome component 4)
- FAM174C (family with sequence similarity 174 member C)
- FAM234A (family with sequence similarity 234 member A)
- FBXW5 (F-box and WD repeat domain containing 5)
- FPGS (folylpolyglutamate synthase)
- GALK1 (galactokinase 1)
- GET3 (guided entry of tail-anchored proteins factor 3, ATPase)
- GPAA1 (glycosylphosphatidylinositol anchor attachment 1)
- GPS1 (G protein pathway suppressor 1)
- GPX4 (glutathione peroxidase 4)
- GRN (granulin precursor)
- HCFC1R1 (host cell factor C1 regulator 1)
- IDH3G (isocitrate dehydrogenase (NAD(+)) 3 non-catalytic subunit gamma)
- JMJD8 (jumonji domain containing 8)
- JOSD2 (Josephin domain containing 2)
- LMAN2 (lectin, mannose binding 2)
- LSM10 (LSM10, U7 small nuclear RNA associated)
- LYPLA2 (lysophospholipase 2)
- MAF1 (MAF1 negative regulator of RNA polymerase III)
- MED16 (mediator complex subunit 16)
- METTL26 (methyltransferase like 26)
- MLF2 (myeloid leukemia factor 2)
- MLST8 (MTOR associated protein MLST8)
- MOSPD3 (motile sperm domain containing 3)
- MPG (N-methylpurine DNA glycosylase)
- MRPL12 (mitochondrial ribosomal protein L12)
- MRPL28 (mitochondrial ribosomal protein L28)
- MRPL38 (mitochondrial ribosomal protein L38)
- MRPS2 (mitochondrial ribosomal protein S2)
- MRPS34 (mitochondrial ribosomal protein S34)
- MSRB1 (methionine sulfoxide reductase B1)
- NAA10 (N-alpha-acetyltransferase 10, NatA catalytic subunit)
- NDUFA11 (NADH:ubiquinone oxidoreductase subunit A11)
- NDUFB10 (NADH:ubiquinone oxidoreductase subunit B10)
- NDUFB7 (NADH:ubiquinone oxidoreductase subunit B7)
- NOC4L (nucleolar complex associated 4 homolog)
- PGAP6 (post-GPI attachment to proteins 6)
- PGLS (6-phosphogluconolactonase)
- POLR2E (RNA polymerase II, I and III subunit E)
- POLR2L (RNA polymerase II, I and III subunit L)
- PPP1CA (protein phosphatase 1 catalytic subunit alpha)
- PPP4C (protein phosphatase 4 catalytic subunit)
- PREB (prolactin regulatory element binding)
- RAB1B (RAB1B, member RAS oncogene family)
- RABGGTA (Rab geranylgeranyltransferase subunit alpha)
- RAD23A (RAD23 nucleotide excision repair protein A)
- RBM42 (RNA binding motif protein 42)
- RFXANK (regulatory factor X associated ankyrin containing protein)
- RPUSD1 (RNA pseudouridine synthase domain containing 1)
- SCAMP3 (secretory carrier membrane protein 3)
- SCAND1 (SCAN domain containing 1)
- SCYL1 (SCY1 like pseudokinase 1)
- SHARPIN (SHANK associated RH domain interactor)
- SLC25A1 (solute carrier family 25 member 1)
- SLC25A11 (solute carrier family 25 member 11)
- SNAPC2 (small nuclear RNA activating complex polypeptide 2)
- SNX17 (sorting nexin 17)
- SPNS1 (SPNS lysolipid transporter 1, lysophospholipid)
- SSNA1 (SS nuclear autoantigen 1)
- STX10 (syntaxin 10)
- TBL3 (transducin beta like 3)
- TMED1 (transmembrane p24 trafficking protein 1)
- TMEM115 (transmembrane protein 115)
- TMEM120A (transmembrane protein 120A)
- TPRA1 (transmembrane protein adipocyte associated 1)
- TRAPPC1 (trafficking protein particle complex subunit 1)
- TUFM (Tu translation elongation factor, mitochondrial)
- TWF2 (twinfilin actin binding protein 2)
- UBTD1 (ubiquitin domain containing 1)
- UQCRC1 (ubiquinol-cytochrome c reductase core protein 1)
- VKORC1 (vitamin K epoxide reductase complex subunit 1)
- WDR18 (WD repeat domain 18)
- YIF1A (Yip1 interacting factor homolog A, membrane trafficking protein)
- YIF1B (Yip1 interacting factor homolog B, membrane trafficking protein)
- YIPF3 (Yip1 domain family member 3)
- ZDHHC12 (zDHHC palmitoyltransferase 12)
- ZFPL1 (zinc finger protein like 1)
- ZNRD2 (zinc ribbon domain containing 2)
